DGIdb Drug Targets 2026
Organism: Homo sapiens
Source: Harmonizome
Sets of proteins targeted by drugs by data aggregation

## HYDROXYFLUTAMIDE
An anilide that has formula C11H11F3N2O4. (Chemical Entities of Biological Interest Ontology, CHEBI_43064)
Genes: AR, NFE2L2

## EHNA
A purine derivative having an adenine skeleton substituted at N-9 with a erythro-2-hydroxynonan-3-yl group; relative configuration. (Chemical Entities of Biological Interest Ontology, CHEBI_63057)
Genes: PDE2A, ADA, ALOX15, KDM4E, CYP3A4

## ASCRINVACUMAB
Genes: ACVRL1

## METHYSTICIN
A 2-pyranone that has formula C15H14O5. (Chemical Entities of Biological Interest Ontology, CHEBI_6895)
Genes: ALDH1A1, NFE2L2, CYP3A4

## FUDOSTEINE
Genes: AR

## MAXADILAN
Genes: ADCYAP1R1, VIPR2

## GAMMA-FAGARINE
Genes: BRCA1

## TOLEBRUTINIB
Genes: BTK

## D[LEU4]AVP
Genes: AVPR1B, OXTR, AVPR2, AVPR1A

## GARDENIN B
Genes: ALDH1A1

## EDROPHONIUM CHLORIDE
Genes: ACHE

## 6-IODOAMILORIDE
Genes: ASIC1

## VECABRUTINIB
Genes: BTK

## SALINAZID
Genes: PPARD, BAZ2B, KDM4A, AR

## INTERFERON ALFA-2A
Genes: IFNAR2, IFNAR1

## OPIATE
Genes: TH, NOS2, CYP19A1, GRM2, CCR2, BDNF

## DF3016A
Genes: C5AR1

## SONROTOCLAX
Genes: BCL2

## SAQUINAVIR
Genes: ZC3H14, CYP7B1, TLR4, IL6, ATXN2, IDH1

## PAK-104P
Genes: ABCC2

## TRIAMCINOLONE DIACETATE
Genes: NR3C1, AR

## ATL802
Genes: ADORA2B, ADORA1, ADORA3, ADORA2A

## HEXAMETHYL PARAROSANILINE
Genes: EYA2, FEN1

## AZASERINE
Genes: SMOX, VIP, NTS, KDM4A, AR

## FILANESIB
Genes: KIF11

## SR59230A
Genes: ADRB3, TSHR, ADRB1, ADRB2, TP53, CYP1A2

## ENVONALKIB
Genes: ALK

## TAXOL C
Genes: ABCB1

## AMMONIUM TRICHLOROTELLURATE
Genes: IL1R1, FAS, BIRC5

## PROPANIL
An anilide that has formula C9H9Cl2NO. (Chemical Entities of Biological Interest Ontology, CHEBI_34936)
Genes: CYP3A4, AR

